Organism: Arabidopsis thaliana
Source: Gene Ontology annotations
Aspect: biological process
Evidence codes: IBA biological aspect of ancestor; IDA direct assay

Genes annotated directly (2):
- AT1G05910 (cell division cycle protein 48-related / CDC48-like protein): involved in, IBA
- AT3G15120 (P-loop containing nucleoside triphosphate hydrolases superfamily protein): involved in, IBA

Shown not to apply (1):
- AT4G37210 (Tetratricopeptide repeat (TPR)-like superfamily protein): involved in, IDA PMID:27402088

GO term: nucleosome disassembly
The controlled breakdown of nucleosomes, the beadlike structural units of eukaryotic chromatin composed of histones and DNA.
Identifier: GO:0006337
Parent terms: is a protein-DNA complex disassembly; is a nucleosome organization
